mmu-miR-200b
Mus musculus, miRecords validated targets

Validated targets (2):
- Flt1 (FMS-like tyrosine kinase 1): PMID 21115742
- Zeb2 (zinc finger E-box binding homeobox 2): PMID 17585049
